Organism: Dictyostelium discoideum
Source: Gene Ontology annotations
Aspect: molecular function
Evidence codes: IBA biological aspect of ancestor

Genes annotated directly (1):
- sir2D (NAD(+)-dependent deacetylase, silent information regulator protein family protein): enables, IBA

GO term: histone H4K16 deacetylase activity, NAD-dependent
Catalysis of the reaction: histone H4 N6-acetyl-L-lysine (position 16) + NAD+ + H2O = histone H4 L-lysine (position 16) + 2''-O-acetyl-ADP-D-ribose + nicotinamide. This reaction transfers an acetyl group attached to a lysine residue in H4K16 to NAD, producing nicotinamide.
Identifier: GO:0046970
Synonyms: NAD-dependent histone deacetylase activity (H4-K16 specific); NAD-dependent histone H4-K16 deacetylase activity; NAD-dependent histone H4K16 deacetylase activity
Parent terms: is a histone deacetylase activity, NAD-dependent; is a histone H4K deacetylase activity
